WBP1L (Homo sapiens): relations recorded in MSigDB transcription factor motif sets

WBP1L has its expression controlled by AR; ATF3; CDC5L; ESR1; ESRRA; FOXF2; FOXJ1; FOXO1; FOXO3; FOXO4; HNF1A; IL10; LEF1; MYOD1; NF1; NR6A1; PAX2; PAX4; PTF1A; REPIN1; SF1; SRY; STAT1; STAT4; TFAP4.
WBP1L has its expression controlled by TGIF1; TP53; UBP1.